Organism: Mus musculus
Source: CellMarker 2.0
Tissue: Blood
Condition: normal

Marker genes (10):
- Cd69 (CD69 antigen): review (PMID 34242819)
- Cd44 (CD44 antigen): review (PMID 34242819)
- CD45.1: review (PMID 34242819)
- Cd3e (CD3 antigen, epsilon polypeptide): reported as CD3; experiment (PMID 30357309, 33320841); review (PMID 34242819)
- Sell (selectin, lymphocyte): reported as CD62L; review (PMID 34242819)
- CD45.2: review (PMID 34242819)
- Ccr7 (C-C motif chemokine receptor 7): review (PMID 32582197)
- Cd8a (CD8 subunit alpha): experiment (PMID 33320841)
- Itgae (integrin alpha E, epithelial-associated): reported as CD103; review (PMID 34242819)
- Cd4 (CD4 antigen): experiment (PMID 33320841)

Cell type: T cell, Blood
Cell Ontology: CL:0000084
Papers: Simultaneous epitope and transcriptome measurement in single cells. Nature methods 2017 (PMID 28759029) | Pharmacological inhibition of the NLRP3 inflammasome reduces blood pressure, renal damage, and dysfunction in salt-sensitive hypertension. Cardiovascular research 2019 (PMID 30357309) | Revising CX3CR1 Expression on Murine Classical and Non-classical Monocytes. Frontiers in immunology 2020 (PMID 32582197) | A road map from single-cell transcriptome to patient classification for the immune response to trauma. JCI insight 2020 (PMID 33320841) | PIR-B Regulates CD4 + IL17a + T-Cell Survival and Restricts T-Cell-Dependent Intestinal Inflammatory Responses. Cellular and molecular gastroenterology and hepatology 2021 (PMID 34242819)
